# Brittle hair

Organism: Homo sapiens
Source: Enrichr library DisGeNET
Set type: genes associated with a disease
Resource: https://www.disgenet.org

Genes (36):
BCS1L, BRAF, CBS, CDH3, CDSN, DSG4, EDA, ERCC2, ERCC3, GJB6, GTF2E2, GTF2H5, KRAS, KRT25, KRT71, KRT74, KRT81, KRT83, KRT85, KRT86, LIPH, LPAR6, MAP2K1, MAP2K2, MPLKIP,
NR1H2, PORCN, PQBP1, RECQL4, RNF113A, SEC23A, SKIC2, SKIC3, SLC25A24, SPINK5, ZMPSTE24
